Set: RGS, subdomain 1
Species: Homo sapiens
Database: Harmonizome dataset InterPro Predicted Protein Domain Annotations
Link: https://www.ebi.ac.uk/interpro/entry/IPR024066
Set type: protein domain
Association: protein-protein domain associations by sequence similarity to domain signatures
Measurement: association by computational motif search

Genes (22):
AXIN1, AXIN2, RGS1, RGS10, RGS11, RGS12, RGS13, RGS14, RGS16, RGS17, RGS18, RGS19, RGS2, RGS20, RGS21, RGS3, RGS4, RGS5, RGS6, RGS7, RGS8, RGS9
